# mRNA 5'-cap (guanine-N7-)-methyltransferase activity

Organism: Drosophila melanogaster
Source: Gene Ontology annotations
Aspect: molecular function
Evidence codes: IBA biological aspect of ancestor; IEA electronic annotation; ISS sequence or structural similarity

Catalysis of the reaction: S-adenosyl-L-methionine + G(5')pppR-RNA = S-adenosyl-L-homocysteine + m7G(5')pppR-RNA. m7G(5')pppR-RNA is mRNA containing an N7-methylguanine cap; R may be guanosine or adenosine.

Genes annotated directly (1):
- Rnmt (RNA guanine-7 methyltransferase): enables, IEA; ISS; IBA

Identifier: GO:0004482
Parent terms: is a N-methyltransferase activity; is a mRNA methyltransferase activity
